# hsa-miR-335-5p

Organism: Homo sapiens
Source: ENCORI (starBase), predicted sites supported by Argonaute CLIP-seq

Targets (1641):
AAK1, ABHD14B, ABHD2, ABL1, ABLIM1, ABLIM3, ABRAXAS2, AC004223.3, AC005520.1, AC007192.1, AC008695.1, AC009779.3, AC010422.3, AC013489.1, AC093512.2, AC132217.2, AC244197.3, AC253536.7, ACAP2, ACBD3, ACBD5, ACIN1, ACSL4, ACTN1, ACTR10,
ACVR2B, ACVRL1, ADAM19, ADAM23, ADAR, ADCY9, ADGRG1, ADGRL2, ADM2, ADNP, ADRB1, AEN, AFF1, AFF4, AFG2A, AFG3L2, AGFG1, AGO1, AGPAT3, AGTRAP, AHCYL1, AHI1, AHSG, AICDA, AJUBA,
AK2, AKAP1, AKAP11, AKT3, AL049629.2, AL049844.1, AL121594.1, AL135905.2, AL365205.1, AL591806.2, ALAD, ALDH18A1, ALDH1A1, ALDH1A3, ALDH3A2, ALDH7A1, ALDOA, ALG10B, ALG11, ALYREF, AMER1, AMFR, AMMECR1, AMMECR1L, AMOTL1,
AMOTL2, ANGEL1, ANGEL2, ANKH, ANKRD10, ANKRD13A, ANKRD50, ANKRD52, ANP32B, ANXA11, ANXA5, AP001931.2, AP003419.1, AP2B1, AP3B1, AP3S1, AP5M1, APP, APTX, AQP4, AR, ARAP1, ARF1, ARF4, ARF6,
ARFGEF2, ARG1, ARGLU1, ARHGAP1, ARHGAP12, ARHGAP18, ARHGAP20, ARHGAP29, ARHGAP5, ARHGEF2, ARHGEF37, ARID1A, ARIH1, ARL10, ARL13B, ARMCX2, ARNT, ARPC3, ARPC5L, ARPP19, ARRB2, ARRDC3, ARRDC4, ARSJ, ASAP2,
ASAP3, ASB1, ASB13, ASB7, ASH1L, ASIC1, ASPH, ATAD1, ATAD2, ATF2, ATG13, ATG16L1, ATL3, ATM, ATP13A3, ATP1B1, ATP2B4, ATP5F1E, ATP6V0A1, ATP6V0B, ATP6V1A, ATP6V1B2, ATP8B2, ATP9A, ATXN1,
ATXN10, B2M, B3GALNT1, B4GALT1, B4GALT5, BAG2, BAG5, BAHCC1, BANF1, BAP1, BAZ2A, BCAT1, BCL11A, BCL2L11, BCL7A, BCL7B, BCL9, BCL9L, BCOR, BEND3, BET1, BET1L, BHLHE40, BICD1, BIRC5,
BIVM, BLOC1S5, BLOC1S5-TXNDC5, BLTP3A, BMPR2, BNIP3L, BOD1L1, BPNT1, BPNT2, BPTF, BRD4, BRD9, BRPF3, BRWD3, BSG, BSN, BTBD1, BTBD3, BTF3L4, BTG1, BTRC, BUB3, C1D, C1orf198, C1orf210,
C1orf226, C1orf35, C22orf39, C2orf42, C5orf15, C5orf24, C9orf40, CA12, CACNA2D1, CALM1, CALM3, CALU, CAMK2D, CAPN15, CAPN7, CARD10, CARD11, CARM1, CASP2, CASP7, CAST, CAVIN1, CBL, CBR4, CBX2,
CBX5, CBX6, CCDC117, CCDC43, CCDC47, CCDC50, CCL22, CCL5, CCNB2, CCND1, CCND2, CCNE2, CCNF, CCNL2, CCNT2, CCNYL1, CCT5, CD164, CD46, CD59, CD93, CDC23, CDC27, CDC40, CDC42BPA,
CDC42EP4, CDC50A, CDC50B, CDCA5, CDH11, CDIN1, CDK1, CDK13, CDK4, CDK6, CDON, CDR2, CDV3, CELF1, CEMIP2, CENPK, CEP350, CEP55, CFL1, CHCHD3, CHD4, CHD7, CHFR, CHKA, CHML,
CHMP1A, CHMP3, CHMP4B, CHP1, CHPT1, CHRAC1, CHST15, CHTF8, CIC, CIPC, CKAP2, CLASP1, CLCN7, CLDN1, CLEC11A, CLEC2D, CLOCK, CLVS1, CMIP, CMTM3, CMTM4, CMTM6, CNIH2, CNIH4, CNN3,
CNNM2, CNOT1, CNOT6, CNOT7, CNTNAP2, COASY, COG5, COL12A1, COL3A1, COL5A1, COL5A2, COL6A3, COLGALT1, COP1, COPG1, CORO1C, COX10, COX15, COX6C, COX8A, CPD, CPEB2, CPNE1, CPSF4, CREB1,
CREB3L2, CREB5, CREBL2, CREBRF, CREG1, CRIM1, CRNKL1, CRTAP, CS, CSNK1G3, CSNK2A1, CSPG5, CTBS, CTDSP2, CTDSPL, CTDSPL2, CTF1, CTH, CTNND1, CTTN, CUL4B, CXCL12, CYB5R3, CYCS, CYP51A1,
CYREN, CYTH3, DAAM1, DAB2, DAG1, DBNL, DCAF10, DCAF11, DCAF7, DCP2, DCTD, DCTN4, DCUN1D3, DCUN1D4, DDAH1, DDI2, DDT, DDX1, DDX17, DDX23, DDX3X, DDX3Y, DDX46, DDX5, DDX6,
DEK, DENND1A, DENND4C, DERL2, DERPC, DES, DET1, DGCR2, DGKD, DHCR24, DHCR7, DHTKD1, DHX33, DHX34, DHX40, DIAPH1, DIDO1, DKK1, DLG3, DNAJA1, DNAJB6, DNAJC11, DNAJC15, DNMT3A, DNMT3B,
DOCK4, DPY19L1, DRAM1, DSTN, DTX3L, DUSP14, DUSP3, DUSP5, DUSP6, DVL3, DYNC1LI2, E2F3, E2F7, ECT2, EDEM1, EDEM3, EEIG1, EFHD2, EFNB1, EFR3A, EGR3, EIF1AD, EIF1AX, EIF2S3, EIF3H,
EIF3J, EIF4A1, EIF4A2, EIF4E, EIF4E2, EIF4G3, EIF5, ELK3, ELOVL2, ELOVL5, EMC1, EML1, EMP1, ENAH, ENO2, ENTREP3, EPB41, EPB41L2, EPDR1, EPHA4, EPS15L1, ERBB3, ERBB4, ERF, ERMP1,
ERP29, ESM1, ESR1, ESRP2, ESYT1, ESYT2, ETF1, ETNK1, ETS2, ETV5, ETV6, EVI5, EXTL3, F11R, FADD, FADS1, FADS2, FAF1, FAF2, FAM107B, FAM168A, FAM169A, FAM193B, FAM219A, FAM241A,
FAM53C, FAM89A, FAM91A1, FANCA, FAS, FAT3, FBLIM1, FBXL20, FBXL5, FBXO28, FBXO31, FBXO5, FBXO7, FCHSD2, FEM1C, FERRY3, FGF2, FGF5, FJX1, FKBP1B, FKRP, FLNB, FLT1, FLVCR1, FMR1,
FNBP1, FNDC3B, FNIP1, FOSL1, FOSL2, FOXC1, FOXJ3, FOXN3, FOXO1, FOXO3, FOXP1, FOXRED2, FPGS, FRAT2, FRMD4A, FRMD6, FSCN1, FSTL1, FTSJ1, FURIN, FYTTD1, FZD6, GABARAPL1, GABRB3, GALC,
GALNT1, GANAB, GAREM1, GATAD2A, GBE1, GDE1, GET3, GFRA1, GGA3, GGCT, GHITM, GIGYF1, GLB1L2, GLIS3, GLO1, GLTP, GLUL, GLYATL1, GLYR1, GMFB, GNA12, GNAI3, GNAQ, GNG12, GNL3L,
GNS, GOLGA3, GOLGA4, GOLGB1, GOLM1, GOLPH3, GOLPH3L, GOPC, GOSR2, GPD1L, GPR107, GPR176, GPRC5B, GRAMD2B, GRB10, GREB1, GRINA, GRK2, GRPEL2, GTF2A1, GTF2E1, GTPBP2, GYG2, H1-0, H2BC13,
HAX1, HBP1, HDAC3, HDHD2, HECTD1, HECTD3, HELLS, HGSNAT, HHEX, HIF1AN, HIGD1A, HIVEP2, HMGCR, HMGCS1, HMGN3, HMGXB4, HNRNPA0, HNRNPA1, HNRNPA3, HNRNPC, HNRNPDL, HNRNPH1, HNRNPK, HNRNPL, HNRNPR,
HNRNPU, HOXB6, HOXB8, HOXB9, HOXD9, HPCAL4, HPS3, HSF2, HSP90AB1, HSPA13, HSPB6, HYCC1, HYCC2, HYOU1, IBA57, ICE1, ID4, IDS, IGF1R, IGF2, IGF2BP1, IGF2BP2, IL13RA1, IL17RD, IL1RAP,
IL6R, ILF3, ILRUN, ING5, INHBE, INSR, INTS6, IP6K2, IPO5, IPO7, IPPK, IQGAP1, IRAK2, IRF1, IRF4, IRGQ, IRX4, ISCA2, ISL1, ITGB1, ITPK1, ITPRIPL2, JAG1, JCAD, JPT1,
JTB, JUP, KANK1, KAT6A, KAT7, KBTBD11, KBTBD6, KCMF1, KCNC4, KCNE4, KCNK6, KCTD15, KCTD2, KCTD3, KCTD5, KDELR1, KDELR2, KDSR, KHDRBS3, KIAA0319L, KIAA0513, KIAA1217, KIAA1549L, KIF1B, KIF3A,
KLF5, KLF6, KLF7, KLHDC10, KLHL15, KLHL18, KLHL21, KLHL26, KLHL28, KLHL42, KMT2C, KMT5A, KPNA1, KPNA3, KPNA6, KRAS, KRIT1, KSR2, LAMB2, LAMC1, LANCL1, LARP4, LASP1, LCOR, LDHB,
LEPROTL1, LETMD1, LGALS8, LIFR, LIMCH1, LIMK1, LIMK2, LIN28B, LIPA, LMNB1, LNPK, LONRF1, LPAR1, LPCAT1, LPIN2, LPL, LPP, LRATD2, LRPAP1, LRRC14, LRRC20, LRRC59, LSG1, LSM1, LSM4,
LUM, LY75, LYPD3, LYRM2, LZTS2, LZTS3, M6PR, MACF1, MAFF, MAFG, MAN2A1, MAN2B1, MAP1A, MAP1B, MAP2, MAP2K1, MAP2K4, MAP3K1, MAP3K2, MAP4, MAP4K4, MAPK1, MAPK14, MAPK1IP1L, MAPRE2,
MARCKS, MARCKSL1, MARS2, MAT2B, MAX, MBNL1, MBTPS2, MCCC2, MCM7, MDM4, MED1, MED13L, MED23, MED4, MED6, MEF2D, MEPCE, MESD, MEST, MET, METTL23, MEX3C, MEX3D, MFSD2B, MGA,
MGAT4A, MGP, MGRN1, MIA3, MICALL1, MIDEAS, MIDN, MIEF1, MIER3, MKI67, MKLN1, MKRN1, MLEC, MLXIP, MMAB, MMD, MMGT1, MMRN2, MNT, MOAP1, MOB1A, MPHOSPH8, MPZL1, MPZL3, MRFAP1,
MRPL19, MRPS25, MRPS27, MSANTD3, MSH3, MSL1, MSMO1, MTCL2, MTERF4, MTF2, MTMR12, MTMR14, MTMR3, MTMR4, MTMR9, MTPN, MTREX, MTTP, MUL1, MXD1, MXI1, MYADM, MYBL1, MYH9, MYL12A,
MYL6, MYO1E, MYO5A, N4BP1, NAA25, NAA40, NAA50, NAA60, NABP1, NAMPT, NAP1L1, NAP1L2, NARF, NAV2, NBN, NBPF12, NCBP3, NCDN, NCEH1, NCK2, NCKAP5, NCOA3, NCOA7, NDFIP1, NEBL,
NECAP1, NEDD4, NEMP1, NES, NETO2, NEXMIF, NF1, NFAT5, NFATC3, NFKBID, NFKBIE, NFS1, NHSL3, NIBAN2, NIN, NIPA1, NIPA2, NIPSNAP3B, NKAPD1, NKIRAS2, NKX2-4, NME1, NMT1, NNT, NOL11,
NOL4L, NOS3, NOTCH2, NPC2, NPEPPS, NPLOC4, NPM1, NPTX1, NR1D2, NR2C2, NRAS, NRCAM, NRIP1, NRSN2, NRXN1, NRXN3, NSD2, NSMF, NT5E, NTM, NTN1, NUAK2, NUCB2, NUCKS1, NUDT16L1,
NUDT19, NUDT21, NUFIP2, NUMB, NUP205, NUS1, NXF1, NXPE3, NXPH1, OCRL, OGT, ONECUT2, OPN3, OSGIN2, OSTM1, OTUD4, OTUD5, OXCT1, P3H1, P4HB, PACS1, PACSIN2, PAFAH1B1, PAICS, PAIP2,
PALM2AKAP2, PANK1, PAQR4, PAQR7, PARD6B, PARG, PARP12, PAX9, PAXIP1, PBX1, PBXIP1, PC, PCDHGA1, PCDHGA10, PCDHGA11, PCDHGA12, PCDHGA2, PCDHGA3, PCDHGA4, PCDHGA5, PCDHGA6, PCDHGA7, PCDHGA8, PCDHGA9, PCDHGB1,
PCDHGB2, PCDHGB3, PCDHGB4, PCDHGB5, PCDHGB6, PCDHGB7, PCDHGC3, PCDHGC4, PCDHGC5, PCGF5, PCNX1, PCSK7, PCYOX1, PCYT1A, PDCD6IP, PDCD7, PDE4B, PDE4D, PDE7A, PDGFB, PDGFC, PDIK1L, PDK3, PDLIM1, PDP1,
PDPN, PDPR, PDS5A, PDZD4, PEG10, PEX5, PFKFB3, PGAP1, PGAP2, PGP, PHACTR2, PHACTR4, PHB2, PHC2, PHC3, PHF12, PHF13, PHF20, PHF20L1, PHF5A, PHF8, PHLDA1, PHLPP2, PIGC, PIGY,
PIK3CB, PIK3IP1, PIK3R2, PIKFYVE, PIP4K2B, PIP4P1, PITPNB, PJA2, PLA2G15, PLAGL1, PLAGL2, PLAU, PLAUR, PLEK, PLEKHB2, PLEKHH1, PLOD1, PLPP1, PLPP3, PLS3, PLSCR4, PLXNA1, PLXNA2, PMEPA1, PMM2,
PNISR, PNKD, PNP, PNRC1, PNRC2, PODXL, POFUT1, POFUT4, POLD4, POLR2D, POLR2H, POLR2M, POLR3A, POM121, POU2AF1, POU6F1, PPARA, PPARGC1A, PPAT, PPIA, PPIL4, PPM1F, PPP1CA, PPP1CB, PPP1R8,
PPP2CA, PPP2R1B, PPP3CA, PPP3R1, PPP4R1, PPP4R3A, PPP6C, PPP6R3, PRDM13, PRELID3B, PREPL, PRIMPOL, PRKAA2, PRKACA, PRKAR2A, PRKCB, PRKCE, PRKD3, PRKDC, PRNP, PRORP, PROSER3, PROX1, PRP4K, PRPS1,
PRR12, PRRC1, PRUNE1, PRUNE2, PSAP, PSD3, PSMB2, PSMD10, PSMD7, PTBP1, PTCD3, PTCH1, PTEN, PTGR2, PTK2, PTN, PTP4A1, PTP4A2, PTPN22, PTPN9, PTPRE, PTPRJ, PTTG1IP, PUM1, PUM2,
PVR, PWP1, PXN, PYCR2, PYGO2, PYURF, QKI, QSER1, R3HDM2, R3HDM4, RAB10, RAB11A, RAB11B, RAB11FIP5, RAB18, RAB1B, RAB28, RAB34, RAB35, RAB3B, RAB3GAP1, RAB5C, RAB5IF, RAB9A, RABGEF1,
RAD21, RAD23A, RAD23B, RALGAPB, RANBP6, RAP1A, RAP2A, RAP2B, RAPGEF1, RAPGEF6, RAPGEFL1, RARG, RASA1, RASL10B, RASSF3, RBBP4, RBCK1, RBFOX2, RBM10, RBM12, RBM17, RBM26, RBM27, RBM39, RBM7,
RBM8A, RBMX, RC3H2, RCC1L, RCC2, RDX, REPIN1, RETREG2, RETREG3, RFFL, RFNG, RFTN1, RFWD3, RGS1, RGS16, RGS7BP, RHOF, RHOG, RIC8A, RIF1, RIMOC1, RIN2, RLIM, RMND5A, RNF103-CHMP3,
RNF11, RNF111, RNF114, RNF125, RNF144A, RNF145, RNF169, RNF24, RNF40, RNPEP, RNPEPL1, RO60, RORA, RP2, RPE, RPL15, RPL22, RPL28, RPL35A, RPRD1A, RPRD2, RRAGD, RRAS2, RREB1, RSRC2,
RSRP1, RTF2, RTL6, RTL8A, RTL8C, RUBCN, RUFY2, RYBP, RYR2, S100A16, S1PR1, SAE1, SALL1, SARM1, SASH1, SAT1, SATB1, SBDS, SBF2, SBNO1, SCAMP5, SCD5, SCRN1, SDC1, SDC3,
SDC4, SDE2, SDF2L1, SEC24A, SEC61A1, SEC62, SECISBP2L, SEH1L, SEL1L, SELENON, SELENOT, SEMA6A, SEMA6D, SENP3-EIF4A1, SEPHS1, SEPTIN10, SEPTIN11, SEPTIN6, SERBP1, SERF2, SERPINB9, SERPINE1, SERTAD2, SERTAD3, SESTD1,
SET, SETD5, SETD7, SF3A2, SFN, SGO1, SGTB, SH2B3, SH3GL2, SH3PXD2B, SHANK2, SHANK3, SHC1, SHROOM2, SIM2, SIRPA, SKAP2, SLC11A2, SLC12A2, SLC16A3, SLC19A1, SLC1A2, SLC22A23, SLC23A2, SLC25A13,
SLC25A3, SLC25A44, SLC26A2, SLC29A1, SLC29A2, SLC2A4, SLC35A1, SLC35A5, SLC35B4, SLC35E1, SLC36A1, SLC37A3, SLC38A1, SLC39A14, SLC41A1, SLC44A2, SLC45A3, SLC4A8, SLC5A3, SLC66A2, SLC6A15, SLC6A17, SLC6A6, SLC7A1, SLC7A11,
SLC7A5, SLMAP, SMAD2, SMAD5, SMAP1, SMARCC1, SMC1A, SMG1, SMIM13, SMIM14, SNAP23, SNAP91, SNIP1, SNN, SNPH, SNRK, SNTB2, SNX11, SNX17, SOCS5, SON, SORT1, SOX9, SP1, SPARC,
SPAST, SPEN, SPIN4, SPINK6, SPN, SPOCK1, SPOCK2, SPRTN, SPTBN1, SREK1IP1, SRF, SRGN, SRP72, SRPRA, SRRM1, SRSF1, SRSF3, SRSF4, SRSF6, SSH2, SSR1, SSR2, SSR3, SSU72, ST3GAL1,
ST6GAL1, ST7, STAG2, STARD7, STAT5B, STAU1, STC1, STC2, STEAP3, STIMATE, STK10, STK17A, STK26, STK35, STK38, STK39, STK4, STK40, STMN2, STMP1, STOM, STRN3, STRN4, STX3, STXBP4,
STXBP5, SUDS3, SUN2, SURF4, SUSD6, SUV39H1, SWAP70, SYDE1, SYNGR2, SYNPO, SYVN1, TACC1, TACC2, TADA2B, TAF8, TAGAP, TBC1D13, TBC1D16, TBC1D20, TBC1D24, TBC1D2B, TBC1D9, TBC1D9B, TBX3, TCEA1,
TCEAL9, TCF4, TCF7L1, TDP1, TEAD1, TELO2, TENT5C, TET3, TEX261, TFAM, TFAP2A, TFE3, TGFBR3, TGIF2-RAB5IF, TGOLN2, THBS1, THOC7, THOP1, THSD4, TIAM1, TIMELESS, TIMP2, TIMP3, TJP1, TK1,
TK2, TLE3, TMBIM1, TMBIM6, TMED10, TMED2, TMED3, TMED9, TMEM106B, TMEM115, TMEM127, TMEM138, TMEM14B, TMEM161B, TMEM167A, TMEM181, TMEM243, TMEM245, TMEM248, TMEM250, TMEM267, TMEM33, TMEM41A, TMEM43, TMEM47,
TMEM50A, TMEM50B, TMEM64, TMEM9, TMEM94, TMPO, TMT1A, TMX4, TNFAIP1, TNFRSF1A, TNPO1, TNRC6A, TNRC6B, TOB2, TOMM6, TOMM70, TOP2A, TOR4A, TP53, TP53I11, TP53INP1, TP53INP2, TPD52, TPD52L2, TPM4,
TPP1, TPP2, TRA2B, TRAK2, TRAM2, TRIM8, TRIQK, TRMT2B, TRPS1, TSC1, TSLIG3B, TSN, TSPAN14, TSPAN6, TSPYL5, TTC14, TTK, TTL, TUFT1, TULP4, TWSG1, TXNDC5, TXNIP, TXNRD1, U2SURP,
UBA1, UBA6, UBAC2, UBAP2L, UBE2D4, UBE2G1, UBE2H, UBE2J1, UBE2K, UBE2N, UBE2O, UBE2Z, UBE4A, UBN1, UBQLN1, UBQLN2, UBTF, UBXN7, UBXN8, UGCG, ULBP2, ULK1, UNC45A, UQCC1, UQCC4,
URI1, USB1, USF2, USF3, USP13, USP22, USP24, USP28, USP31, USP42, USP46, USP47, UTP14C, VAMP2, VAMP3, VAPA, VASH1, VEGFA, VGLL4, VHL, VMA21, VOPP1, VPS13D, VPS26A, VPS35,
VPS37B, VPS72, VSIG10, VSTM2L, VWF, WBP11, WBP2, WDFY2, WDHD1, WDR36, WDR4, WDR43, WDR47, WDR7, WDR76, WDR82, WIPF2, WNK1, WNT10B, WWC2, XIAP, XPNPEP3, XPO1, XPO4, YDJC,
YEATS2, YKT6, YTHDC1, YTHDF1, YWHAG, YWHAH, YWHAZ, ZBTB11, ZBTB33, ZBTB34, ZBTB4, ZBTB41, ZBTB43, ZBTB5, ZC3H12C, ZC3H13, ZCCHC24, ZDHHC7, ZFP36L1, ZFP36L2, ZFP91, ZHX1, ZHX2, ZHX3, ZIC5,
ZKSCAN8, ZMIZ1, ZMIZ2, ZMYM4, ZNF106, ZNF146, ZNF148, ZNF16, ZNF17, ZNF2, ZNF207, ZNF253, ZNF264, ZNF276, ZNF286A, ZNF3, ZNF326, ZNF395, ZNF410, ZNF417, ZNF449, ZNF451, ZNF518B, ZNF532, ZNF587,
ZNF592, ZNF598, ZNF621, ZNF627, ZNF629, ZNF655, ZNF664, ZNF689, ZNF706, ZNF74, ZNF776, ZNF800, ZNF81, ZNFX1, ZSCAN25, ZYG11B
